Organism: Candida dubliniensis CD36
Source: Gene Ontology annotations
Aspect: biological process
Evidence codes: IEA electronic annotation

Genes annotated directly (1):
- YDC1 (alkaline dihydroceramidase): acts upstream of or within, IEA

Further genes annotated to more specific terms (1):
- LAC1 (Lac1p)

GO term: ceramide metabolic process
The chemical reactions and pathways involving ceramides, any N-acylated sphingoid.
Identifier: GO:0006672
Synonyms: ceramide metabolism
Parent terms: is a sphingolipid metabolic process
Child terms with annotated genes: ceramide biosynthetic process (1)
